Organism: Mus musculus
Source: miEAA, miRWalk GO mature

microRNAs (11):
mmu-miR-124-3p mmu-miR-125b-5p mmu-miR-134-5p mmu-miR-155-5p mmu-miR-15a-5p mmu-miR-24-3p mmu-miR-26a-5p mmu-miR-298-5p mmu-miR-351-5p mmu-miR-425-5p mmu-mir-483

microRNA set: GO0097191 extrinsic apoptotic signaling pathway
